IRX4 (iroquois homeobox 4)
Homo sapiens, ChEA3 tissue library, retina

Content: genes co-expressed with the factor in samples of this tissue

Co-expressed genes (300):
FKBP1B GDAP1L1 RUSC1 ISLR2 VSTM2L OLFM1 PRPH FERD3L RBPMS2 CCER2 POU4F3 LPAR2 PRRT2 EOMES HCN4 FAM131B ARHGAP33 KCNQ2 STMN4 GARIN5B SBK1 FXYD7 CCDC184 NSG1 POU2F2
GAP43 HCN3 BARHL2 ACTL6B CPNE9 GLI1 RAB15 CACNB1 MAPT MEIS3 ELAVL3 STMN2 RIT2 EFNA3 CNIH2 IGLON5 TP53I11 IRX2 TUBA1A MLN NACAD ADAM11 CATSPER4 RTN1 POU4F1
PSD2 SEMA4D SLC37A1 NAGK CLEC4G CHRNB3 FXYD6 CRMP1 HCRT CACNG4 DPYSL5 ACAT2 GABBR1 NKAIN1 REEP1 RP11-12L8.2 TFAP2D NECAB2 TLE6 RFPL4B RP11-114M1.3 NYAP1 EBF3 FNDC5 CLEC18B
P2RX3 FAM241B SMIM18 GDI1 BMERB1 INA TAC1 EPHB1 RBPMS BASP1 MAGED4B JPH4 CDKN2D NALF2 BRSK1 RP11-385J1.3 SCRT2 RNF10P1 RAB6B PNMA3 TMEM178A NCAN ISL1 CELF5 CACNB3
TOX2 CCL1 TAGLN3 DRD5P2 FYN SNCA SHISA7 CRABP1 FBN3 GNG3 FSTL4 FOXN4 CTD-2575K13.6 TUBB2A HS3ST5 IGLV7-46 HMGCS1 SLC7A10 PIRT PLPPR3 CGN DPF1 PTPN5 MLLT11 CYRIA
GAB2 RP11-96L14.8 L1CAM SEPTIN3 EBF1 ATL1 RIMS3 TUBB2B NLGN3 MSTN TRH RUNDC3B KIF3C CIB2 MAP6 CIMIP1 MACROH2A2 PLEKHA6 HMGCR SYT13 TMSB15A H3P6 SIT1 ATAT1 C14orf132
SMAP1 PPP1R14C ZCCHC12 TMEM35A SYT7 ADGRA1 GPR153 KDM2B FGFBP3 CUX2 SSBP3 SERP2 MAGED4 AP001331.1 CCDC188 ZFTA CRYGFP DERL3 NMNAT2 TDRD10 GET1P1 LRFN5 SYT5 ZHX2 NDUFA5P8
RALGDS PPP1R1A FAM219A TUBB APBA2 BRINP2 CHRNA4 SCUBE3 MRAS CERK RP11-79C6.1 RAB5B TMEM121B LGALS8 CBLN2 SAMD14 TMEM132D NOVA2 DNAJB5 ZNF423 TUBBP5 RP11-486O13.5 NXF4 MAPRE2 GNG2
MAST2 RPL31P54 RPL39P TLE4 SMYD2 AGPAT4 MATCAP1 ANO8 LRRC55 IRX1 RAB33A MAPK10 GNAS SEZ6L POU6F2 KLF7 CCNA1 COL9A1 CASTOR3P LY6H PTF1A FAR2 DRP2 TEKT1 LINGO1
LRRN3 MTNR1A GRIN2D CPXM1 MICAL1 NGEF SLC17A6 SHISA6 CELF3 PBX2 LPCAT4 CD200 FXYD6-FXYD2 TEX14BP CENPT CPNE4 KIF5A GPR149 AKR1C2 EFNB3 TMEM151B ZNF521 KRT17P4 GPRIN1 SEPTIN5
GDPD2 ANKRD65 INSRR DNMT3B CTB-167G5.7 ZACN SHD PTCH1 JPT1 CBX2 PDZD4 IGF2BP2 CNR1 MAST1 UBE2O PJA1 GRM3 STX7 CRYGEP TEKT2 GIGYF1 TRARG1 SDK1 NEFM MKRN1
BPGM DNAI2 CDH20 ADD2 PCMT1 ATP6V1G2 JAKMIP2 FEZF2 NTRK1 LYSMD4 ASTN1 PLEKHO1 KRTAP5-7 AC108448.2 HMGN2P15 CDK14 RP11-517B11.6 MGAT3 SOBP LMBR1L RP11-182J1.14 RNF112 SPTAN1 GPC2 CADM3
